Organism: Danio rerio
Source: Alliance of Genome Resources disease annotations
Evidence codes: IEA electronic annotation

Associated genes (3):
- gpr143 (G protein-coupled receptor 143): implicated via orthology, IEA based on GPR143 (Hsa), Gpr143 (Mmu)
- slc24a5 (solute carrier family 24 member 5): implicated via orthology, IEA based on Slc24a5 (Mmu)
- tyr (tyrosinase): implicated via orthology, IEA based on TYR (Hsa)

Further genes annotated to more specific terms (2):
- mitfa (melanocyte inducing transcription factor a)
- mitfb (melanocyte inducing transcription factor b)

Disease: ocular albinism 1
An eye disease that is characterized by reduced pigmentation of the iris and the resulting impairment of visual acuity without significantly affecting the color of skin or hair and has material basis in mutation in the GPR143 gene that encodes segments of the melanosomes that stores melanin.
Identifier: DOID:0050633
Synonyms: Nettleship-Falls type ocular albinism; OA1; ocular albinism; Ocular Albinism Type 1; ocular albinism type I
Parent terms: is a Albinism
Child terms with annotated genes: ocular albinism with sensorineural deafness (2)
